Disease: complement component 6 deficiency
Species: Danio rerio
Database: Alliance of Genome Resources disease annotations
Description: A complement deficiency that is characterized by recurrent bacterial infections, has material basis in mutation in the C6 gene.
Identifier: DOID:0060299
Synonyms: C6D; C6 Deficiency; C6-RELATED DISORDERS
Parent terms: is a complement deficiency
Evidence codes: IEA electronic annotation

Associated genes (1):
- c6.1 (complement component 6, duplicate 1): implicated via orthology, IEA based on C6 (Hsa)
